Gene set: H3K9me3 Duodenum Mucosa
Species: Homo sapiens
Database: Enrichr library Epigenomics Roadmap HM ChIP-seq
Set type: genes marked by a histone modification in a cell type, from ChIP-seq
Resource: http://www.roadmapepigenomics.org/

Genes (81):
- ACOT12 (acyl-CoA thioesterase 12)
- AGGF1 (angiogenic factor with G-patch and FHA domains 1)
- ARHGAP39 (Rho GTPase activating protein 39)
- ATXN2L (ataxin 2 like)
- BAAT (bile acid-CoA:amino acid N-acyltransferase)
- BPIFA2 (BPI fold containing family A member 2)
- CCDC166 (coiled-coil domain containing 166)
- CDC27 (cell division cycle 27)
- CDH18 (cadherin 18)
- CDH9 (cadherin 9)
- CHFR (checkpoint with forkhead and ring finger domains)
- CYP17A1 (cytochrome P450 family 17 subfamily A member 1)
- CYYR1 (cysteine and tyrosine rich 1)
- DCAF12L1 (DDB1 and CUL4 associated factor 12 like 1)
- DCAF12L2 (DDB1 and CUL4 associated factor 12 like 2)
- DDI1 (DDI proteasomal shuttling factor 1)
- DEFB119 (defensin beta 119)
- DIO2 (iodothyronine deiodinase 2)
- FAAH (fatty acid amide hydrolase)
- FBXO39 (F-box protein 39)
- FSCB (fibrous sheath CABYR binding protein)
- FTMT (ferritin mitochondrial)
- KDM3B (lysine demethylase 3B)
- KHDRBS2 (KH RNA binding domain containing, signal transduction associated 2)
- KIF2B (kinesin family member 2B)
- LINGO2 (leucine rich repeat and Ig domain containing 2)
- LRIF1 (ligand dependent nuclear receptor interacting factor 1)
- MAB21L2 (mab-21 like 2)
- MIR124-2 (microRNA 124-2)
- MIR379 (microRNA 379)
- MSL3 (MSL complex subunit 3)
- MSL3B (MSL complex subunit 3B)
- MYO1H (myosin IH)
- NOS3 (nitric oxide synthase 3)
- OR10H3 (olfactory receptor family 10 subfamily H member 3)
- OR10H4 (olfactory receptor family 10 subfamily H member 4)
- OR2T6 (olfactory receptor family 2 subfamily T member 6)
- OR4C12 (olfactory receptor family 4 subfamily C member 12)
- OR4C16 (olfactory receptor family 4 subfamily C member 16)
- OR4P4 (olfactory receptor family 4 subfamily P member 4)
- OR4X2 (olfactory receptor family 4 subfamily X member 2)
- OR5M3 (olfactory receptor family 5 subfamily M member 3)
- OR8K3 (olfactory receptor family 8 subfamily K member 3 (gene/pseudogene))
- OR9G1 (olfactory receptor family 9 subfamily G member 1)
- PCDH17 (protocadherin 17)
- PCDH8 (protocadherin 8)
- PCDHB1 (protocadherin beta 1)
- PCDHB10 (protocadherin beta 10)
- PCDHB9 (protocadherin beta 9)
- PCDHGA1 (protocadherin gamma subfamily A, 1)
- PENK (proenkephalin)
- PRB1 (proline rich protein BstNI subfamily 1)
- PRB2 (proline rich protein BstNI subfamily 2)
- PRB3 (proline rich protein BstNI subfamily 3)
- PRB4 (proline rich protein BstNI subfamily 4)
- PRDM7 (PR/SET domain 7)
- PRDM9 (PR/SET domain 9)
- PRH1 (proline rich protein HaeIII subfamily 1)
- PRH2 (proline rich protein HaeIII subfamily 2)
- PRSS38 (serine protease 38)
- RANBP17 (RAN binding protein 17)
- RDH16 (retinol dehydrogenase 16)
- REG3A (regenerating family member 3 alpha)
- REG3G (regenerating family member 3 gamma)
- RPA2 (replication protein A2)
- SLC45A2 (solute carrier family 45 member 2)
- SNX16 (sorting nexin 16)
- SULT1C3 (sulfotransferase family 1C member 3)
- SULT1C4 (sulfotransferase family 1C member 4)
- TMED1 (transmembrane p24 trafficking protein 1)
- XCR1 (X-C motif chemokine receptor 1)
- ZFP14 (ZFP14 zinc finger protein)
- ZMYM6 (zinc finger MYM-type containing 6)
- ZNF280B (zinc finger protein 280B)
- ZNF354C (zinc finger protein 354C)
- ZNF426 (zinc finger protein 426)
- ZNF486 (zinc finger protein 486)
- ZNF506 (zinc finger protein 506)
- ZNF679 (zinc finger protein 679)
- ZNF722 (zinc finger protein 722)
- ZNF735 (zinc finger protein 735)
